PMC3565070 F3
Homo sapiens, Enrichr library PFOCR Pathways 2023

Study: PMC3565070
Set type: genes read from a pathway figure of a published paper
Resource: https://pfocr.wikipathways.org/

Genes (22):
CFTR CXCL1 CXCL2 CXCL3 CXCR4 DDIT3 DUSP1 EGFR FOXA2 HBEGF HMOX1 ICAM1 IL1R2 LPO MPO MUC2 MUC5B S100A12 S100A7 S100A9 SOD2 TNF
